Organism: Nakaseomyces glabratus CBS 138
Source: Gene Ontology annotations
Aspect: biological process
Evidence codes: IEA electronic annotation

Genes annotated directly (1):
- CAGL0J11638g: acts upstream of or within, IEA

GO term: positive regulation of protein localization to meiotic spindle pole body
Any process that increases the frequency, rate or extent of protein localization to a meiotic spindle pole body.
Identifier: GO:0140434
Parent terms: is a regulation of protein localization to meiotic spindle pole body; is a positive regulation of protein localization to spindle pole body
Regulates: positively regulates protein localization to meiotic spindle pole body
